Gene set: Human respirovirus 3 C protein
Species: Homo sapiens
Database: Enrichr library Virus-Host PPI P-HIPSTer 2020
Set type: human proteins that interact, or are predicted to interact, with a virus or viral protein
Resource: http://phipster.org/

Genes (16):
- ATM (ATM serine/threonine kinase)
- YWHAE (tyrosine 3-monooxygenase/tryptophan 5-monooxygenase activation protein epsilon)
- GRB2 (growth factor receptor bound protein 2)
- GSK3B (glycogen synthase kinase 3 beta)
- APP (amyloid beta precursor protein)
- YWHAB (tyrosine 3-monooxygenase/tryptophan 5-monooxygenase activation protein beta)
- STAT1 (signal transducer and activator of transcription 1)
- TRIB3 (tribbles pseudokinase 3)
- CDK2 (cyclin dependent kinase 2)
- YWHAG (tyrosine 3-monooxygenase/tryptophan 5-monooxygenase activation protein gamma)
- STAT3 (signal transducer and activator of transcription 3)
- H2BC21 (H2B clustered histone 21)
- YWHAQ (tyrosine 3-monooxygenase/tryptophan 5-monooxygenase activation protein theta)
- YWHAH (tyrosine 3-monooxygenase/tryptophan 5-monooxygenase activation protein eta)
- YWHAZ (tyrosine 3-monooxygenase/tryptophan 5-monooxygenase activation protein zeta)
- SRC (SRC proto-oncogene, non-receptor tyrosine kinase)
